Organism: Homo sapiens
Source: GenCC gene-disease validity submissions

Genes (2):
- HYMAI (hydatidiform mole associated and imprinted): supportive (autosomal dominant, Orphanet) PMID:20301706 PMID:20803656
- ZFP57 (ZFP57 zinc finger protein): moderate (autosomal recessive, Ambry Genetics); strong (autosomal recessive, Genomics England PanelApp); strong (autosomal recessive, Labcorp Genetics (formerly Invitae)) PMID:18622393 PMID:23150280; definitive (autosomal recessive, G2P) PMID:18622393; 1 more

Disease: diabetes mellitus, transient neonatal, 1
Identifier: MONDO:0011073
